Organism: Homo sapiens
Source: Enrichr library DisGeNET
Set type: genes associated with a disease
Resource: https://www.disgenet.org

Genes (21):
- EXPH5 (exophilin 5)
- JUP (junction plakoglobin)
- CHST14 (carbohydrate sulfotransferase 14)
- PDGFRB (platelet derived growth factor receptor beta)
- COL5A2 (collagen type V alpha 2 chain)
- COL7A1 (collagen type VII alpha 1 chain)
- ITGB4 (integrin subunit beta 4)
- COL1A1 (collagen type I alpha 1 chain)
- ITGA6 (integrin subunit alpha 6)
- ITGA3 (integrin subunit alpha 3)
- PKP1 (plakophilin 1)
- FERMT1 (FERM domain containing kindlin 1)
- DSP (desmoplakin)
- PRKACA (protein kinase cAMP-activated catalytic subunit alpha)
- COL3A1 (collagen type III alpha 1 chain)
- COL5A1 (collagen type V alpha 1 chain)
- C1S (complement C1s)
- UROD (uroporphyrinogen decarboxylase)
- PLEC (plectin)
- B3GALT6 (beta-1,3-galactosyltransferase 6)
- ADAMTS2 (ADAM metallopeptidase with thrombospondin type 1 motif 2)

Gene set: Fragile skin
